# Fanconi renotubular syndrome 2

Organism: Homo sapiens
Source: Rat Genome Database disease ontology annotations
Evidence codes: IAGP association of genotype and phenotype

A Fanconi syndrome that has material basis in homozygous mutation in the SLC34A1 gene on chromosome 5q35.

Genes annotated directly (1):
- SLC34A1 (solute carrier family 34 member 1): IAGP from OMIM; IAGP from ClinVar PMID:16199547; IAGP from ClinVar PMID:16688119; 4 more

Identifier: DOID:0080758
Synonyms: FRTS2
Parent terms: is a autosomal recessive disease; is a Fanconi syndrome
